Organism: Saccharomyces cerevisiae S288C
Source: Gene Ontology annotations
Aspect: biological process
Evidence codes: IMP mutant phenotype

Genes annotated directly (1):
- MIX23 (Mix23p): involved in, IMP PMID:32826315

GO term: positive regulation of protein localization to mitochondrion
Any process that activates or increases the frequency, rate or extent of protein localization to mitochondrion.
Identifier: GO:1903749
Parent terms: is a regulation of protein localization to mitochondrion; is a positive regulation of protein localization
Regulates: positively regulates protein localization to mitochondrion
